Gene set: HCC-1359
Species: Homo sapiens
Database: Enrichr library DepMap CRISPR GeneDependency CellLines 2023
Set type: genes whose CRISPR knockout reduces the fitness of a cancer cell line
Resource: https://depmap.org/

Genes (195):
ADAM11 AGAP9 AHCYL1 AIFM3 ALG10B AQP7 ARF6 ARPC2 ASCC3 ASPM ATP23 B3GAT3 BCAP31 BRAT1 BRMS1 C18ORF21 C19orf25 C9orf78 CA5A CACNB3 CARM1 CASC3 CCDC51 CCDC6 CD2BP2
CDC25A CDS2 CHCHD10 CLTCL1 CNIH4 CNN2 COIL COMT CSH2 CTC1 CWC25 DCTN1 DDN DDX19A DIDO1 DRAP1 EEFSEC EHBP1L1 EIF5B ENO1 ESCO2 EXTL3 FAAP20 FADD FAM89B
FBXO42 FERMT2 FGFR1 FIS1 FLII FOSL1 FOXM1 G6PD GMNN GOLGA6L6 GOLGA8N GP1BB GPR137 GSTT2B H3-3B HAPLN2 HSF1 IDH3A IL1R1 INHBE ITGAV ITGB5 JMJD6 JUN KCNK7
KDM8 KDSR KRAS KRTAP5-1 KRTAP5-3 KRTCAP2 LENG1 LENG8 LGALS9B LIN37 LMNA LRRC37A2 LZTR1 MAP4K2 MCMBP MEIOC MRE11 MXRA7 MYD88 MYO1H MZT2A NAA40 NCOA4 NDUFA13 NFATC2IP
NFRKB NME2 NSMCE2 NSRP1 NUP58 OR1E2 OR4C46 OR4D9 OR7G2 ORC3 OTUB1 PC PCNX3 PDCL3 PNKP POLR1G POLR3D PPM1F PPP1R1A PPP2R2A PRAMEF18 PRB2 PRCC PRDM10 PRDX1
PSMG1 PSTK PTK2 PTPN20 PYGM RANBP1 RASGRP2 RCOR2 RELA REV3L RHPN1 RIMBP3 RNF181 RNF40 RNH1 RSPH9 SAP130 SCRT1 SCYL1 SDHAF2 SEC62 SEPHS2 SEPSECS SFTA2 SHLD2
SINHCAF SLC22A25 SLC25A37 SLC29A2 SLC35B2 SLC6A8 SMARCA2 SMS SNAP29 SPAG5 SPCS1 SPECC1L SUSD2 TAF1D TEN1 THOC6 TIMM8A TIPARP TLN1 TOP3B TPRKB TSC22D2 TSEN34 TSPYL5 UBA5
UBE2H UBE2S UBIAD1 UFC1 UFM1 UNC45A UQCC3 USP18 UTP14A VPS4A WDR26 WDR73 WDTC1 XRCC2 YPEL1 ZC3H3 ZNF143 ZNF273 ZNF593 ZNRD2
